Pseudomonas syringae pv. syringae: curated Gene Ontology annotations
Source: UniProt-GOA
Evidence codes: EXP inferred from experiment; IDA direct assay; IPI physical interaction; ISS sequence or structural similarity; TAS traceable author statement

cytoplasm (cellular component, GO:0005737)
- sctN (Type 3 secretion system ATPase): located in, ISS

host cell nucleus (cellular component, GO:0042025)
- hopZ1a (Serine/threonine-protein acetyltransferase HopZ1a): located in, IDA PMID:24204266

host cell plasma membrane (cellular component, GO:0020002)
- hopZ1a: located in, IDA PMID:24204266

periplasmic space (cellular component, GO:0042597)
- algL (Alginate lyase): located in, EXP PMID:11029455

antibiotic biosynthetic process (biological process, GO:0017000)
- mrsA (2-ketoarginine methyltransferase): involved in, IDA PMID:20190091

methylation (biological process, GO:0032259)
- mrsA: involved in, IDA PMID:20190091

O-acetyltransferase activity (molecular function, GO:0016413)
- hopZ1a: enables, IDA PMID:27525589

S-adenosylmethionine-dependent methyltransferase activity (molecular function, GO:0008757)
- mrsA: enables, IDA PMID:20190091

acetyltransferase activity (molecular function, GO:0016407)
- hopZ1a: enables, TAS PMID:24170858

inositol hexakisphosphate binding (molecular function, GO:0000822)
- hopZ1a: enables, IDA PMID:27525589

poly(beta-D-mannuronate) lyase activity (molecular function, GO:0045135)
- algL: enables, EXP PMID:11029455

protein binding (molecular function, GO:0005515)
- hopZ1a: enables, IPI with UniProtKB:Q9LFL6 (occurs in plasma membrane) PMID:30947022; enables, IPI with UniProtKB:Q8L617 (occurs in plasma membrane) PMID:30947022; enables, IPI with UniProtKB:C6TCZ5 PMID:24204266

protein-exporting ATPase activity (molecular function, GO:0008564)
- sctN: enables, ISS

protein-lysine-acetyltransferase activity (molecular function, GO:0061733)
- hopZ1a: enables, EXP PMID:22319451

toxin activity (molecular function, GO:0090729)
- hopZ1a: enables, IDA PMID:27525589
